# hyporesponsive to tactile stimuli

Organism: Mus musculus
Source: Mouse Genome Informatics, Mammalian Phenotype annotations of single-gene genotypes

reduced reflex action normally induced by touch or pain

Genes whose perturbation gives this phenotype (47):
- Kmt2d (lysine (K)-specific methyltransferase 2D): Kmt2d<bapa>/Kmt2d<bapa> PMID:30891914
- Ndufs4 (NADH:ubiquinone oxidoreductase core subunit S4): Ndufs4<tm1.1Rpa>/Ndufs4<tm1.1Rpa> PMID:20534480
- Clp1 (CLP1, cleavage and polyadenylation factor I subunit): Clp1<tm1.1Pngr>/Clp1<tm1.1Pngr> PMID:23474986
- Myt1l (myelin transcription factor 1-like): Myt1l<em1Jdd>/Myt1l<+> PMID:34614421
- Bbs2 (Bardet-Biedl syndrome 2): Bbs2<tm1Vcs>/Bbs2<tm1Vcs> PMID:15539463
- Pcsk2 (proprotein convertase subtilisin/kexin type 2): Pcsk2<tm1Dfs>/Pcsk2<tm1Dfs> PMID:16905251
- Slc5a7 (solute carrier family 5 (choline transporter), member 7): Slc5a7<tm1Rbl>/Slc5a7<tm1Rbl> PMID:15173594
- Shank3 (SH3 and multiple ankyrin repeat domains 3): Shank3<tm1.2Bux>/Shank3<tm1.2Bux> PMID:24652766
- Cpe (carboxypeptidase E): Cpe<tm1Yplo>/Cpe<tm1Yplo> PMID:15358678
- Kif1a (kinesin family member 1A): Kif1a<tm1Noh>/Kif1a<tm1Noh> PMID:9548721
- Asic3 (acid-sensing ion channel 3): Asic3<tm1Wsh>/Asic3<tm1Wsh> PMID:14659506
- Eps15l1 (EGFR pathway substrate 15-like 1): Eps15l1<tm1.1Noff>/Eps15l1<tm1.1Noff> PMID:30692166
- Sod1 (superoxide dismutase 1, soluble): Sod1<m1H>/Sod1<m1H> PMID:25468678
- Cacna1a (calcium channel, voltage-dependent, P/Q type, alpha 1A subunit): Cacna1a<tg-la>/Cacna1a<tg-la> PMID:11718712
- Slc6a9 (solute carrier family 6 (neurotransmitter transporter, glycine), member 9): Slc6a9<tm1Betz>/Slc6a9<tm1Betz> PMID:14622582
- Trpa1 (transient receptor potential cation channel, subfamily A, member 1): Trpa1<tm1Kykw>/Trpa1<tm1Kykw> PMID:16630838
- Prx (periaxin): Prx<tm1Brp>/Prx<tm1Brp> PMID:10839370
- Gena200: Gena200/Gena200<+>
- Erbin (Erbb2 interacting protein): Erbin<tm1Line>/Erbin<tm1Line> PMID:19458253; Erbin<Gt(BGA258)Byg>/Erbin<Gt(BGA258)Byg> PMID:19458253
- Mgll (monoglyceride lipase): Mgll<Gt(OST113734)Lex>/Mgll<Gt(OST113734)Lex> PMID:20729846
- Prokr1 (prokineticin receptor 1): Prokr1<tm1Lex>/Prokr1<tm1Lex> PMID:16793879
- Kcnip3 (Kv channel interacting protein 3, calsenilin): Kcnip3<tm1Pngr>/Kcnip3<tm1Pngr> PMID:11792319
- Spp1 (secreted phosphoprotein 1): Spp1<tm1Rit>/Spp1<tm1Rit> PMID:17301681
- Tlr4 (toll-like receptor 4): Tlr4<Lps-d>/Tlr4<Lps-d> PMID:15809417; Tlr4<lps-del>/Tlr4<lps-del> PMID:15809417
- Cfap276 (cilia and flagella associated protein 276): Cfap276<em2.1Fuxi>/Cfap276<+> PMID:32592472; Cfap276<em2.1Fuxi>/Cfap276<em2.1Fuxi> PMID:32592472
- Tacr1 (tachykinin receptor 1): Tacr1<tm1Rhn>/Tacr1<tm1Rhn> PMID:10718319
- Stoml3 (stomatin (Epb7.2)-like 3): Stoml3<tm1Glwn>/Stoml3<tm1Glwn> PMID:17167420
- Bambi (BMP and activin membrane-bound inhibitor): Bambi<tm1Mahu>/Bambi<tm1Mahu> PMID:20107078; Bambi<tm1Mahu>/Bambi<+> PMID:20107078
- Slc12a5 (solute carrier family 12, member 5): Slc12a5<tm1Hsav>/Slc12a5<tm2Hsav> PMID:15813942
- Flnc (filamin C, gamma): Flnc<tm1Lmk>/Flnc<tm1Lmk> PMID:16914736
- Tsc1 (TSC complex subunit 1): Tsc1<tm1Hin>/Tsc1<+> PMID:23250422
- Mrgprd (MAS-related GPR, member D): Mrgprd<tm1Mjz>/Mrgprd<tm2.1(Hbegf)Mjz> PMID:19451647; Mrgprd<tm1.1(cre)And>/Mrgprd<tm1.1(cre)And> PMID:19571152; Mrgprd<tm1Mjz>/Mrgprd<tm1Mjz> PMID:19571152
- Gabbr1 (gamma-aminobutyric acid type B receptor subunit 1): Gabbr1<tm1Bet>/Gabbr1<tm1Bet> PMID:18206390
- Drgx (dorsal root ganglia homeobox): Drgx<tm1And>/Drgx<tm1And> PMID:11498051
- Esr2 (estrogen receptor 2 (beta)): Esr2<tm1Unc>/Esr2<tm1Unc> PMID:19285805
- Esr1 (estrogen receptor 1 (alpha)): Esr1<tm1Ksk>/Esr1<tm1Ksk> PMID:19285805
- Tmem87a (transmembrane protein 87A): Tmem87a<em1Glwn>/Tmem87a<em1Glwn> PMID:38422143
- Lpar5 (lysophosphatidic acid receptor 5): Lpar5<tm1Jch>/Lpar5<tm1Jch> PMID:22461625
- Hoxb13 (homeobox B13): Hoxb13<tm2Mrc>/Hoxb13<tm2Mrc> PMID:12679105; Hoxb13<tm1Mrc>/Hoxb13<tm1Mrc> PMID:12679105; Hoxb13<tm3Mrc>/Hoxb13<tm3Mrc> PMID:12679105; 1 more
- Bbs4 (Bardet-Biedl syndrome 4): Bbs4<tm1Vcs>/Bbs4<tm1Vcs> PMID:15539463
- Rab18 (RAB18, member RAS oncogene family): Rab18<m1Hongc>/Rab18<m1Hongc> PMID:25779931
- Cacna1b (calcium channel, voltage-dependent, N type, alpha 1B subunit): Cacna1b<tm1Ttan>/Cacna1b<tm1Ttan> PMID:11350923; Cacna1b<tm1Hssh>/Cacna1b<tm1Hssh> PMID:11520183
- Tshz3 (teashirt zinc finger family member 3): Tshz3<tm1Lafa>/Tshz3<tm1Lafa> PMID:18776146
- Adcy1 (adenylate cyclase 1): Adcy1<tm1Drs>/Adcy1<tm1Drs> PMID:12441059
- Cckbr (cholecystokinin B receptor): Cckbr<tm1Tom>/Cckbr<tm1Tom> PMID:15355324; Cckbr<tm1Tom>/Cckbr<+> PMID:15355324
- Madd (MAP-kinase activating death domain): Madd<tm1Ytk>/Madd<tm1Ytk> PMID:11359932
- Lpcat2 (lysophosphatidylcholine acyltransferase 2): Lpcat2<tm1.1Tksh>/Lpcat2<tm1.1Tksh> PMID:28341636

Identifier: MP:0005498
Synonyms: decreased pain responsiveness in tail flick test
Parent terms: is a hypoalgesia; is a abnormal response to tactile stimuli
